# positive regulation of cardiac muscle fiber development

Organism: Rattus norvegicus
Source: Gene Ontology annotations
Aspect: biological process
Evidence codes: ISO sequence orthology; ISS sequence or structural similarity

Any process that activates, maintains or increases the frequency, rate or extent of cardiac muscle fiber development.

Genes annotated directly (1):
- Bmp4 (bone morphogenetic protein 4): involved in, ISS; ISO

Identifier: GO:0055020
Synonyms: positive regulation of cardiac muscle fibre development; positive regulation of heart muscle fiber development; up regulation of cardiac muscle fiber development; up-regulation of cardiac muscle fiber development; upregulation of cardiac muscle fiber development
Parent terms: is a positive regulation of cell development; is a regulation of cardiac muscle fiber development; is a positive regulation of cardiac muscle cell differentiation
Regulates: positively regulates cardiac muscle cell development
